Compounds and their targets, DGIdb
Organism: Homo sapiens

GNF-PF-2347: RAD54L (DTC); ATXN2 (DTC); HSD17B10 (DTC)
SJ000279525: RAD54L (DTC); RAD52 (DTC)
C-RAF ANTISENSE OLIGONUCLEOTIDE: RAF1 (TdgClinicalTrial)
ICO-007: RAF1 (TdgClinicalTrial)
C-RAF ANTISENSE OLIGONUCLEOTIDE ISIS 5132: RAF1 (antisense oligonucleotide; TALC)
RG-7376: RAF1 (inhibitor; ChEMBL)
LGX-806: RAF1 (inhibitor; ChEMBL); BRAF (inhibitor; ChEMBL)
XL-281: RAF1 (inhibitor; ChEMBL); BRAF (inhibitor; ChEMBL)
L779450: RAF1 (inhibitor; GuideToPharmacology); BRAF (inhibitor; GuideToPharmacology)
PLIXORAFENIB: RAF1 (inhibitor; GuideToPharmacology); BRAF (inhibitor; GuideToPharmacology)
TINLORAFENIB: RAF1 (inhibitor; GuideToPharmacology); BRAF (inhibitor; GuideToPharmacology, JAX-CKB)
DAVALINTIDE: RAMP1 (agonist; ChEMBL); CALCR (agonist; ChEMBL, GuideToPharmacology); CALCRL (agonist; ChEMBL)
ZAVEGEPANT: RAMP1 (inhibitor; ChEMBL); CALCRL (inhibitor; ChEMBL)
DAPHNORETIN: RAPGEF3 (DTC)
GYROPHORIC ACID: RAPGEF3 (DTC); PLK1 (DTC)
8-BROMO-CAMP SODIUM: RAPGEF3 (DTC); RAPGEF4 (DTC)
2,2',4,4',5,5'-HEXACHLOROBIPHENYL: RAPGEF4 (DTC)
3-BENZHYDRYL-PYRIDINE: RAPGEF4 (DTC)
2',4,4',6-TETRAMETHOXYCHALCONE: RAPGEF4 (DTC)
KOLAVENIC ACID: RAPGEF4 (DTC)
ZINC 06638999: RAPGEF4 (DTC)
DIMPYLATE: RAPGEF4 (DTC); CYP3A4 (DTC)
R(+)-BUTYLINDAZONE: RAPGEF4 (DTC); VDR (DTC)
HJC 0350: RAPGEF4 (inhibitor; GuideToPharmacology)
ESI-09: RAPGEF4 (inhibitor; GuideToPharmacology); RAPGEF3 (inhibitor; GuideToPharmacology)
GERONTOXANTHONE A: RARA (DTC)
GERONTOXANTHONE B: RARA (DTC)
PIMARIC ACID: RARA (DTC); CYP2C9 (DTC)
PMID27336223-Compound-5: RARA (TTD)
IRX-5183: RARA (TTD)
PMID27336223-Compound-4: RARA (TTD)
NRX-5183: RARA (TdgClinicalTrial)
NRX195183: RARA (agonist; ChEMBL)
BMS753: RARA (agonist; GuideToPharmacology)
AGN193836: RARA (agonist; GuideToPharmacology)
CD666: RARA (agonist; GuideToPharmacology); RARG (agonist; GuideToPharmacology); RARB (agonist; GuideToPharmacology)
BMS-189532: RARA (inhibitor; GuideToPharmacology)
RO 41-5253: RARA (inhibitor; GuideToPharmacology)
BMS614: RARA (inhibitor; GuideToPharmacology)
PMID27336223-Compound-7: RARB (TTD)
